NCIH810
Homo sapiens, Harmonizome dataset CCLE Cell Line Gene Mutation Profiles

disease: large cell; neuroendocrine; carcinoma; non-small cell lung cancer (Cell Line Ontology, CLO_0008117)

Set type: cell line
Association: gene-cell line associations by mutation of gene in cell line
Measurement: gene mutation by hybrid capture sequencing

Genes (142):
TP63 TEX14 FNBP1 IKZF1 CSF1R CHD8 ECM1 KALRN FMN2 RIMS2 KAT6B MMP8 PHIP TNRC6B ACACA FBN2 COL3A1 DFFB MAPK14 PDE4DIP NR3C1 GH1 NTRK3 ZNF521 SACS
THRAP3 BMPR1B PHKG2 HIF1A TIE1 RECQL4 NPM1 DDR2 PAX3 PAX5 NAV3 TOP2A NCOA2 CIT SGK3 MECOM ZNF423 VPS13B EPHB6 SPTAN1 GRIA3 IL18BP NLRP3 CYP19A1 KAT7
NR1H2 LMTK1 TRPM6 CARD11 MCF2 ADAMTSL3 LIFR NEK3 ADAMTS19 VEGFC IGF1R SOCS1 HERC2 RUNX1T1 CAMKK1 NCAM1 TG BCR ASTN1 CTNNA2 ILK VCPIP1 CACNA1F TMEM123 PIK3C2G
MSH3 MLLT6 LMNB1 RIPK1 MALT1 CREBBP SBK1 CASP1 RAG1 STK3 PKHD1 FOXE1 NEK5 CREB3L2 CHD1 CSNK1G3 NGFR NTRK2 GUCY2C RALBP1 ADGRG4 GLI3 EPS15 CNTN6 ITPR2
HEPH NSD3 FOXP1 GUCY1A2 PIK3C2B EDN1 ADAM28 CSMD3 STK31 TSSK3 ADCK1 FANCB BMP4 BMP2K ARID1A GLI2 ADGRB1 DYRK4 PRKDC MAF PGR BUB1B TRIM42 KLK7 FLI1
MAP3K1 TP53 STK11 MN1 EPHA6 ABL2 TCF21 PAPPA ERN2 CDH11 ERLIN2 NEK11 MIEN1 TPO PTPRD ALPK2 MAML3
